regulation of neurogenesis
Canis lupus familiaris, Gene Ontology annotations

Any process that modulates the frequency, rate or extent of neurogenesis, the generation of cells in the nervous system.

Identifier: GO:0050767
Parent terms: is a regulation of nervous system development; is a regulation of cell development
Regulates: regulates neurogenesis
Child terms with annotated genes: regulation of gliogenesis (23); negative regulation of neurogenesis (37); positive regulation of neurogenesis (78)
Aspect: biological process
Evidence codes: IBA biological aspect of ancestor; IEA electronic annotation

Genes annotated directly (2):
- ASCL2 (achaete-scute family bHLH transcription factor 2): involved in, IBA; IEA
- ASCL1 (achaete-scute family bHLH transcription factor 1): involved in, IBA; IEA

Genes annotated directly: involved in, IBA (10):
BHLHE40, HES3, BHLHE41, HES6, HEY2, HES7, HELT, HES5, HES2, HEYL

Genes annotated directly: involved in, IEA (8):
- FEZF2 (FEZ family zinc finger 2)
- HLTF (helicase like transcription factor)
- HMGB2 (high mobility group box 2)
- KDM1A (lysine demethylase 1A)
- NOS1 (nitric oxide synthase 1)
- PTN (pleiotrophin)
- RLIM (ring finger protein, LIM domain interacting)
- SLIT2 (slit guidance ligand 2)

Further genes annotated to more specific terms (110):
OPRM1, TGM2, SERPINF1, RTN4, HAPLN1, CDKL3, SHOX2, MAP3K13, IFNG, MAP2, PTPRS, TMEM98, CX3CR1, ULK1, NCAN, TRIM11, DPYSL5, PLXNC1, FZD3, NF2, CHODL, HAPLN2, DIP2B, DAAM2, FBXW8,
NUMB, F2, FXR1, GPER1, QKI, DCT, CAPRIN1, TWF2, ISLR2, LRP4, OBSL1, TNF, CAPRIN2, MAP6, NEURL1, SOX8, SEMA3G, ZNF365, TGFB1, PLXND1, BDNF, WNT2, MT-III, ACAN, LHX2,
ATOH1, NR1D1, FXR2, DISC1, PLXNB2, IL34, PCM1, PLXNB1, BMPR2, TRIM32, PRKCH, TRPV2, RAPGEF2, DBNL, IL1B, FMR1, CUL7, ARHGEF2, SEMA7A, SS18L1, ANKRD27, TNFRSF1B, RASSF10, DSCAM, CNTFR,
VCAN, SOX10, CUX2, EFNB3, ULK2, APPL2, SEMA4D, B2M, PLXNB3, WNT3A, CDKL5, NOTCH1, HOOK3, IGDCC4, CTNNB1, ZFYVE27, ZNF335, SMARCD3, NUMBL, SOX11, EPHA7, HAPLN4, PRTG, SPEN, POU4F2,
IL6, SORL1, SHANK3, GDI1, NOG, PRKCI, BCAN, ISLR, VIM, HAP1
